ZNF789 (Homo sapiens): relations recorded in curated interaction databases

ZNF789 interacts with HEXIM2 (IntAct/BioGRID) [PMID 32296183]; HNRNPH1 (BioGRID) [PMID 26760575].